Organism: Caenorhabditis elegans
Source: Gene Ontology annotations
Aspect: molecular function
Evidence codes: IBA biological aspect of ancestor

Genes annotated directly (1):
- ctns-1 (Cystinosin homolog): enables, IBA

GO term: L-cystine transmembrane transporter activity
Enables the transfer of L-cystine from one side of a membrane to the other.
Identifier: GO:0015184
Parent terms: is a sulfur amino acid transmembrane transporter activity; is a L-amino acid transmembrane transporter activity; is a modified amino acid transmembrane transporter activity
